Organism: Homo sapiens
Source: KEA3, The Kinase Library library
Content: substrates predicted from peptide-array kinase motifs

Predicted substrates (74):
EIF1, PNP, FRS2, PRRC2B, TJP2, LRP6, UBE2E3, ZNF598, LAX1, SYNCRIP, UBE2E1, GTF2F2, HCLS1, FHIT, LIME1, PALMD, ABCF1, PAG1, IL1R1, RPS10-NUDT3, IQSEC1, CMPK1, VSIG4, RHOA, FGD6,
LPP, THEMIS2, GCSAML, DOK1, PTK2B, CREBBP, LST1, IKZF3, ERBB3, UFD1, SIGLEC10, GIT1, GCSAM, PRNP, STK4, CDC42, CD22, CEACAM3, SLITRK6, SHTN1, VAV1, PARD3, INPPL1, SKAP1, U2SURP,
PARP4, RAC1, DICER1, MCEMP1, LSM14B, PRRG1, GTF2E1, PRRC2A, PLCL2, PJA2, UBE2E2, SCARF1, RGS19, RABGAP1L, SH3BP2, PTK2, EIF1B, HBS1L, MYO1G, RPS10, KLC3, KCNN1, RABL6, VAV2

Kinase: EPHA6 (EPH receptor A6)
